Organism: Rattus norvegicus
Source: Gene Ontology annotations
Aspect: molecular function
Evidence codes: ISO sequence orthology

Genes annotated directly (2):
- Ago2 (argonaute RISC catalytic component 2): enables, ISO
- Ago3 (argonaute RISC catalytic component 3): enables, ISO

GO term: endoribonuclease activity, cleaving miRNA-paired mRNA
Catalysis of the endonucleolytic cleavage of the mRNA in a double-stranded RNA molecule formed by the base pairing of an mRNA with an miRNA.
Identifier: GO:0090624
Parent terms: is a RNA endonuclease activity producing 5'-phosphomonoesters, hydrolytic mechanism
